brain small vessel disease 2A, autosomal dominant
Homo sapiens, GenCC gene-disease validity submissions

Identifier: MONDO:0013773

Genes (1):
- COL4A2 (collagen type IV alpha 2 chain): moderate (autosomal dominant, Ambry Genetics); strong (autosomal dominant, Labcorp Genetics (formerly Invitae)) PMID:22209246 PMID:22209247; moderate (autosomal dominant, G2P)
